Gene set: discrete
Species: Homo sapiens
Database: Harmonizome dataset GeneRIF Biological Term Annotations
Set type: biological term
Association: gene-biological term associations from literature-supported statements describing functions of genes
Measurement: association by literature curation

Genes (174):
ABCA1, ABL1, ACAN, ACYP2, ADAM17, APC, APOA1, APOA4, APOBEC3G, APOC2, APP, ARRB2, ASCL1, ATF2, BCL11A, BCL2L11, BCL6, BGN, BRAF, CANX, CCND1, CCR5, CD44, CD55, CDK20,
CDKN1A, CGA, CNKSR2, CNR2, CREM, CRK, CRP, CTNNA1, CTNNB1, CXCR4, DAGLA, DDB1, DDB2, DEK, DENR, DISC1, DNAJB1, DNMT3A, DOCK1, DRD1, DRD2, EGFR, EIF3G, ELAVL1, ELMO1,
EMP2, EPN1, EPOR, ERCC6, ERG, ERP29, ESR1, ESR2, F12, F2R, FAS, FBN1, FBN2, FGF18, FLNA, FLT1, GC, GHR, GNRH1, GNRH2, GP6, GSR, HES1, HFE, HLA-B,
HLA-DRB3, HNRNPD, HRAS, HSPA8, HSPG2, HTR2A, ICMT, ID1, IGFBP3, IGLV@, IL24, IL34, ING2, INTS11, INTS9, IRF3, ITGA2B, ITGAX, ITGB3, IVL, JAG1, JAK2, KDR, KLKB1, KMT2A,
LCAT, LCK, LRRK2, MAOB, MAPK1, MAPK3, MERTK, MYC, NACC1, NCF1, NRAS, NTN1, NTRK2, OXTR, P2RX3, P2RY14, PCNA, PDE4B, PDE4D, PENK, PI4KA, PI4KB, PICALM, PIK3CG, PIKFYVE,
PLCB1, POLA1, POLG, PRKCA, PRKCB, RAB11A, RAB11FIP1, RAB27A, RAB4A, RABEPK, RB1, RETN, RNASE2, RPA1, RYR1, SCGB1A1, SECISBP2, SERPINE1, SGCA, SGCG, SLC30A8, SLC6A4, SLC8A1, SLC9A5, SMARCE1,
SNCA, SNX18, SNX27, SOX2, SREBF1, STARD3, STARD3NL, STAT3, SUMO1, SUMO2, SUMO3, TAF15, TERT, TG, TGFBI, TIAL1, TIAM1, TNS2, TPST1, TPST2, TRPC3, TRPV1, UNC13D, VEGFA
